GO term: mitochondrial electron transport, succinate to ubiquinone
Species: Schizosaccharomyces pombe
Database: Gene Ontology annotations
Description: The transfer of electrons from succinate to ubiquinone that occurs during oxidative phosphorylation, mediated by the multisubunit enzyme known as complex II.
Identifier: GO:0006121
Synonyms: mitochondrial electron transport, succinate to coenzyme Q; oxidative phosphorylation, succinate to ubiquinone
Parent terms: is a aerobic electron transport chain; part of mitochondrial ATP synthesis coupled electron transport
Aspect: biological process
Evidence codes: IBA biological aspect of ancestor; IEA electronic annotation; ISO sequence orthology; ISS sequence or structural similarity

Genes annotated directly (5):
- emi5 (succinate dehydrogenase subunit Emi5): involved in, IEA
- sdh1 (succinate dehydrogenase Sdh1): involved in, ISS; IBA
- sdh2 (succinate dehydrogenase iron-sulfur subunit protein): involved in, ISS
- sdh3 (succinate dehydrogenase cytochrome B subunit): involved in, ISS; IBA
- tim18 (TIM22 inner membrane protein import complex and succinate dehydrogenase (SDH) anchor subunit Tim18): involved in, ISO; IBA
